Pou5f1 (POU domain, class 5, transcription factor 1) (part 2 of 9)
Mus musculus, UniBind robust binding sites

Method: ChIP-seq peaks with a well-placed motif match, within 1000 bases of a transcription start site; from most of the collection's experiments

Genes with a site, most supported first, continued:
Rnaseh2b, Kctd4, Tsc22d1, Cln5, Ednrb, Rimoc1, Gm2093, Skp2, ENSMUSG00000097452, Mir7117, Mir1907, ENSMUSG00000116289, ENSMUSG00000105167, Rabl2, Tmt1a, Pla2g10, Lmln, Or5h23, ENSMUSG00000114993, Tmem242, Elob, Fance, B3galt4, H2-DMa, Ppp1r10,
ENSMUSG00000098082, Lonp1, Tgif1, Ndc80, Mettl4-ps1, Riok3, Reep5, ENSMUSG00000099111, ENSMUSG00000099157, Gm4221, Mc5r, Rab27b, Pepf, D030056L22Rik, Atad1, 1810018F18Rik, ENSMUSG00000091457, Ralgds, ENSMUSG00000075416, Arpc5l, Sp3os, ENSMUSG00000087205, A730036I17Rik, Zfp345, Sack1d,
Cse1l, Cass4, ENSMUSG00000048106, Tsc22d2, Iqgap3, Gm45354, Snx27, Sf3b4, ENSMUSG00000097204, Prkab2, Dbt, ENSMUSG00000057359, Mir760, ENSMUSG00000105057, Pitx2, Sh3glb1, Adgrl2, Col15a1, ENSMUSG00000087500, Sh3gl2, Eya3, Fuca1, Id3, Gm13031, Nppb,
Gm9768, Krit1, Ankib1, Gm43680, Slc26a5, Prkag2, Gm15985, Dck, Gm15710, Ccdc158, Paqr3, Pkd2, ENSMUSG00000081282, Denr, Gm43752, Mir721, Slc12a9, Mepce, Cnpy4, Taf6, Mios, Lncpint, Zfp775, Hoxa10, Fgd5,
Nr2c2, Mrps25, Crebl2, Eps8, Gm15687, Tsen34, Mboat7, Zfp180, ENSMUSG00000086184, BC048679, Clns1a, Rsf1os2, Gm44571, Numa1, Tmem41b, Cyp2r1, Tmem219, Cldn22, Smim7, Cnot1, 4930513N10Rik, Ist1, Swsap1, Gm31408, Ca12,
Pccb, Amotl2, Rbm5, Gm49209, Cripto, Chst10, ENSMUSG00000101299, Trak2, Kansl1l, 4933407L21Rik, Htr2b, Gm28199, Hdlbp, Gm37676, Dennd1b, Gm7804, ENSMUSG00000099303, Sgk1, Tspyl1, Sesn1, Herc4, Arid3a, Sppl2b, Lsm7, Dapk3,
Gm34184, Srgap1, Zc3h10, Dnajc14, Ewsr1, Spred2, Hnrnpab, ENSMUSG00000060068, Tmem256, Nos2, Rnf135, Hnf1b, Znhit3, Appbp2, Ints2, Slc35b1, Gm29477, Grn, Arsg, Gm11691, Fdxr, Snhg20, Rnf144a, Mir6538, ENSMUSG00000114166,
Six4, Gm54546, Cpsf2, Ndufb1, Tmem179, Psma2, Mrpl32, H2ac7, H4c4, ENSMUSG00000088573, Gm47730, Smim13, ENSMUSG00000074800, Gm4814, Slc30a5, Mir449c, Cdc20b, Zswim8, Pde12, ENSMUSG00000096052, Mir7672, Hnrnpc, Rem2, Prmt5, Dcaf11,
ENSMUSG00000053588, Sugt1, Mir759, Grhl2, Gm16136, Gm49211, Cyrib, ENSMUSG00000116413, Ncaph2, Lmf2, Syt10, Atp6v1a, Btla, Zbtb21, Dll1, Lix1, Zfp945, Wdr90, Gm50274, ENSMUSG00000097305, ENSMUSG00000073415, Or11a4, Rcan2, Gm20517, Bysl,
Med20, Tfeb, Slc25a23, Lpin2, Ppm1b, Cdc23, Gnpda1, Rbm27, Rbfa, Tut1, A930007I19Rik, Fas, Gtf3c5, Ccdc148, Ly75, ENSMUSG00000085386, ENSMUSG00000109667, Plekha3, Selenoh, Zdhhc5, Ptprj, ENSMUSG00000083951, Gm13869, ENSMUSG00000085448, Tmem74b,
Sys1, Gm14302, Gm20458, Ddx27, Tpd52, Pde7a, Cp, Ghsr, Gm29135, Gm5148, Sucnr1, 4930565D16Rik, S100a6, Gm21960, Gm42514, Gm43723, Bmpr1b, Gm43573, Wls, Wwp1, ENSMUSG00000043770, Tex10, Zfp189, Mrpl50, Smc2os,
ENSMUSG00000099002, Gm25053, Wdr31, ENSMUSG00000086413, Cyb5rl, Mrpl37, Utp11, Ppp1r8, Snhg26, Il6, ENSMUSG00000029089, Sod3, Clip1, Abhd11, Gm38232, Gpr12, Pan3, Gm26696, Phf14, Thsd7a, Zfp800, Particl, Nagk, Gm23035, Hrh1,
A2m, Clec4a4, C1rb, Lmo3, Mansc4, Gm45133, Fbxo46, Bckdha, Exosc5, Nlrp4a, Kctd15, Nav2, Prc1, Mesd, Gm49493, Rab38, Vwa3a, Gm44661, ENSMUSG00000058050, Cog7, Gm44987, Prkcb, Slc5a11, Gm28747, Bet1l,
Ric8a, Gm45785, Gatd1, Cd151, Gm10575, Mob2, Gm49394, Fgf15, Tpcn2, Gm44716, Mcph1, Gm30692, Tlr3, Zfp882, D8Ertd738e, Mir8110, Ogfod1, Zfp317, ENSMUSG00000064791, Usp28, Adpgk, Celf6, B930092H01Rik, Tpbg, Tbx18,
Xrn1, Gm47803, Uba5, Acad11, Ptpn23, Snrk, Rbmx2, Rbmx, Rpl10, Phf3, Gm28320, Pnkd, Gm37368, Gm29514, Gm24988, 1700023G09Rik, Gm40614, Gm48093, Cdk19, Ctnna3, Ttc41, Gm20110, Cnpy2, Znrf3, Gm11962,
Zfp39, ENSMUSG00000086063, Pfas, Gabarap, Spop, Rdm1, ENSMUSG00000065767, Ttyh2, Sumo2, Galk1, Prpsap1, Narf, Gm49957, Gm48896, ENSMUSG00000113370, Gm47012, Max, Ttc8, Gm36756, ENSMUSG00000112971, ENSMUSG00000105839, H2bc11, H2ac11, H3c8, H2bc7,
Cdkal1, Gm47781, Ptch1, Nsun2, Zfp825, Gm49763, Mir682, Spz1, Poc5, Srek1ip1, Zcchc24, Tasor, Gm34756, ENSMUSG00000087756, Ang2, Btf3-ps18, Dleu2, ENSMUSG00000098626, ENSMUSG00000097997, Gm48972, Gm49268, Rpl30, Oxr1, Rpl3, Phf21b,
Kif21a, Ano6, Slc38a2, Gm38144, Tuba1b, Sec14l5, Mzt2, Abcf3, Gm15760, Bcl6, Cox17, ENSMUSG00000095464, Abhd10, Cxadr, Gm2349, Atp5pf, Gm49708, Wfikkn1, Bnip1, Mrps18b, Nlrc4, Rasgrp3, 1110020A21Rik, Msh2, Thoc1,
Gm27239, 4930445N18Rik, Gm48683, Coro1b, Gm16538, Gm37376, Lpxn, Zng1, R3hcc1l, Sfr1, Gsto2, Zdhhc6, Vti1a, Upf2, Dync2i2, Golga2, Ptges2, Acvr2a, ENSMUSG00000086699, Med19, Tmx2, Gm28635, Slc1a2, Platr14, Snrnp200,
1810024B03Rik, Nop56, Bcas1os2, Nkain4, Gm14341, Gm2077, Gm7558, Gm42693, Slc7a11, 4930577N17Rik, Lekr1, Tmem154, Prss48, Mettl25b, Isg20l2, Ilf2, ENSMUSG00000087660, Rpf1, Pnisr, Klhl32, Map3k7, Slc25a51, Smc2, Tmem245, Ptpn3,
Plpp3, Nhsl3, H2af-ps1, Gm43184, Sel1l3, Chrna9, Gm25290, Naaa, Pebp1, Fam216a, Gpn3, Tmem248, Gm16122, Tmem229a, Ahcyl2, Smkr-ps, Aup1, Htra2, A730049H05Rik, Tspan11, Gm16174, Zfp936, Pnkp, Plekha4, Chaserr,
Gm44861, Tpp1, ENSMUSG00000030664, Ppp4c, Cdipt, Cdiptos, Hmx2, Inpp5a, Sorbs2, Glra3, Rex1bd, Fam32a, Rnaseh2a, Mylk3, Cyld, Irx3, ENSMUSG00000046413, Gm45766, Exoc3l, Tango6, Raver1, ENSMUSG00000086016, ENSMUSG00000111497, Anln, Glb1l2,
Sc5d, Usp2, Lingo1, Hcn4, Ice2, Foxb1, Stag1, Gm38150, Gm31410, Gm14619, Las1l, Xist, Pgk1, Tceal8, Tsc22d3, ENSMUSG00000106151, Huwe1, Terf1, Gm28095, Gm10222, Gm28439, Gm28438, Lyg1, ENSMUSG00000105211, Tmem237,
ENSMUSG00000097573, Gm37531, Zfp142, Bcs1l, Lrrfip1, Septin2, Sept2, B230216N24Rik, Serpinb8, Tmem177, Rbbp5, 6030442K20Rik, Snrpe, ENSMUSG00000102277, Gm6652, Mir6347, Plekhg1, Ahi1, Lama4, Scml4, Mcm9, Tet1, Gm31763, 4930543I11Rik, Sgta,
Apba3, Ric8b, Gm47344, Tmtc2, Gm15663, Ptprr, Gm48903, Patz1, Ehbp1, Zrsr1, Ubtd2, Spdl1, ENSMUSG00000083017, Gm2a, Trim16, Pfn1, Traf4, Ska2, Hoxb9, Mrpl10, Lrrc46, C330019F10Rik, Cyth1, Tbcd, Itsn2,
Cpsf3, ENSMUSG00000062352, Ankmy2, ENSMUSG00000113343, Lrr1, Sptb, Gphn, Actn1, Nek9, Tmed10, Tcl1, Gm26912, Cep170b, ENSMUSG00000096107, ENSMUSG00000114057, Gm48444, Serpinb1a, Grk6, Gm47585, Spata31, Gm28557, Lpcat1, ENSMUSG00000112934, Gm32351, Zbed3,
Cwc27, 4833420G17Rik, Thrb, ENSMUSG00000062081, Zfp219, Mir124a-1hg, Gm17066, Dnah5, Gm33301, Gcat, Enthd1, ENSMUSG00000097643, Fmnl3, Pla2g10os, Marf1, Abcc1, Ccdc116, Ydjc, Septin5, Gm49601, Ephb3, Gm37419, Rubcn, ENSMUSG00000118107, Ergic1,
Glo1, Tomm6, Tomm6os, Gm15556, Dlgap1, Gm37555, Srbd1, Prkce, Mcfd2, Rmp24, ENSMUSG00000096804, Pcdhga12, Cep120, Zfp608, Txnl1, Sall3, Ppp2r5b, Snora57, Mir5136, Ric1, Sgms1, Sorbs1, Xpnpep1, Dclre1a, Nhlrc2,
Emx2, Arhgap21, Gm13375, Pdss1, ENSMUSG00000069136, Mir3089, Tor1b, Slc25a25, ENSMUSG00000085599, ENSMUSG00000081421, Gm43760, Gm13580, Lrp2, ENSMUSG00000082152, Mtch2, Ehf, ENSMUSG00000098946, ENSMUSG00000099243, Mettl15, Dph6, Gm13972, Mga, B2m, Usp8, Morrbid,
Ubox5, Fastkd5, Gm14114, Ttpal, Gm7103, Gm42922, ENSMUSG00000103843, Frem2, Pfn2, Gm43589, ENSMUSG00000102677, Gm35584, Mir15b, Mir16-2, Trim59, Ppm1l, Golim4, Rbm46, Fbxw7, Crct1, H3c15, Bcar3, ENSMUSG00000064960, Nexn, Plekhf2,
Dpy19l4, ENSMUSG00000084970, Dmac1, ENSMUSG00000087195, Agbl4, Nfyc, Rbbp4, Zbtb8os, Laptm5, Snora73a, Snhg3, Wasf2, 1700095J12Rik, Klhl21, Psmc2, Dnajc2, Gm18038, Gm15650, Gm43183, Rest, 5430416N02Rik, ENSMUSG00000098793, Gm42690, ENSMUSG00000087786, ENSMUSG00000095052,
ENSMUSG00000099010, ENSMUSG00000092939, Cdk2ap1, Tyw1, Gm43012, Fbxo24, ENSMUSG00000029720, Lrch4, Gm15709, Flt3, Alox5ap, ENSMUSG00000107271, Hsph1, Cep41, Nup205, Creb5, Dnah6, Gm44145, Gm10445, Slc6a6, Gm5723, Atg7, Dppa3, Ntf3, Parp11,
Dusp16, Gprc5a, Arhgdib, Zfp444, Ercc1, Gm44699, Psmd8, AI987944, Gm17102, Sphk2, Rpl18, Pcsk6, Gm20684, Fanci, Iqgap1, Pgm2l1, Gm34821, Lmo1, Akip1, Chst15, Dhx32, ENSMUSG00000073778, 6820431F20Rik, Vdac3, Tcim,
Smim18, ENSMUSG00000110409, Gm45542, ENSMUSG00000109944, ENSMUSG00000087266, ENSMUSG00000087408, ENSMUSG00000110045, Zfp423, Atmin, Cbfa2t3, ENSMUSG00000110498, Gm3952, ENSMUSG00000111856, Gm10701, Rnf26, Gm26737, Gm49380, Vps11, Il18, Elmod1, Hmg20a, Man2c1, Man2c1os, ENSMUSG00000094201, Clpx,
Rps27l, Gm27148, Uqcrc1, Clasp2, Gm47950, ENSMUSG00000083439, Bcor, Gm8061, Phf8, Snhg6, Gm5700, Col3a1, Inpp1, Coq10b, ENSMUSG00000103030, ENSMUSG00000103821, Mff, Gm28942, ENSMUSG00000101522, Gm26616, Gm26568, Ptgs2, Ptgs2os, Nme7, Ufc1,
Tagln2, Gm26801, Stx7, Ostm1, Prep, Hsf2, 4930467K11Rik, Gm29774, Gm48036, Gstt2, Mmp11, Chchd10, Lrrc3, Med16, ENSMUSG00000095023, Oaz1, Gng7, ENSMUSG00000076228, Gm16106, Hsp90b1, ENSMUSG00000117008, Thap2, Zfc3h1, Rassf3, D930020B18Rik,
Naca, Rps26, Vmn2r85, ENSMUSG00000055010, ENSMUSG00000085167, Rps27a, Clhc1, Nsg2, Gabrp, 9530068E07Rik, Rapgef6, Cd68, Myo1c, Tefm, Mrm1, Prr11, Rara, Unk, Sec14l1, ENSMUSG00000082947, Sox11, Adi1, Bzw2, Gm527, Gm31447,
Rgs6, Gm29361, Sptlc2, Efcab11, Tdp1, Gm15996, Lgals8, Epdr1, ENSMUSG00000105924, H2bc6, ENSMUSG00000080741, H4c3, Sox4, Ctsl, Mef2c, Gpbp1, Ankrd55, Usp54, Wapl, Ddhd1, Mir5131, Gm48975, Traj11, Ebf2, Kctd9,
Cdca2, Gpalpp1, Nufip1, Trio, Gm41300, ENSMUSG00000097679, Rims2, Eny2, Nudcd1, Zfp623, Tob2, Gm49476, Mcrs1, 1700120C14Rik, Atf1, Dnaja3, Mettl22, Gm11172, A930007A09Rik, Gm49588, ENSMUSG00000116714, Tnk2, Gm49730, Qtrt2, Ccdc191,
Nfkbiz, Robo1, Gm49568, Gm2541, Pkmyt1, Gm16275, Tbc1d24, Zfp101, Ddx39b, Cenpq, Ptk7, Ccnd3, ENSMUSG00000084583, ENSMUSG00000102973, Kat2b, Ptprs, ENSMUSG00000105064, Cul2, Usp14, Cabyr, Onecut2, 1810009A15Rik, Gm49416, Gm6252, Aldh18a1,
Taf5, ENSMUSG00000092966, Itprip, Emx2os, Pter, ENSMUSG00000086340, Acbd5, Rexo4, Rbms1, Spc25, Bbs5, Cnot12, Gm13802, Gchfr, AV039307, Ttbk2, Mfap1b, Sord, Anapc1, Ralgapa2, ENSMUSG00000099304, Fkbp1a, ENSMUSG00000087433, Pltp, Zfas1,
Gm25878, Cetn4, D3Ertd751e, Mme, Mfsd1, Schip1, Sh3d19, ENSMUSG00000105288, Gm25820, Gm24608, Mir7669, Rprd2, Lix1l, Psrc1, Gm12522, Vcam1, Alpk1, Fsbp, Rbm12b2, Fbxl4, Fancg, C630043F03Rik, Nfib, Rraga, ENSMUSG00000085710,
Elavl4, Tmem69, Eva1b, S100pbp, ENSMUSG00000080474, Zfp984, Kcnab2, Nphp4, Evc, Atp10d, Tmprss11e, ENSMUSG00000007457, Gm28434, Alb, Bicdl1, ENSMUSG00000085708, Anapc5, Ccdc62, Vgf, Chst12, ENSMUSG00000075569, Gpr85, Hnrnpa2b1, Rnf181, Dctn1,
Alms1, ENSMUSG00000108784, Lrig1, Tada3, Arpc4, Ccdc77, Cdca3, Usp5, Lpar5, Ptpro, 4930579D09Rik, Syt5, Isoc2b, Zscan18, Garre1, Gm12781, Gm45026, Odad1, Gabra5, Apba2, Mef2a, Mfge8, Ticrr, Or55b3, Or51f23,
Tmc5, Gm21974, Vkorc1, Prss36, Eef1akmt2, Ptpre, Ifitm2, Gm45717, ENSMUSG00000100706, ENSMUSG00000074228, Brme1, Cc2d1a, Get3, Gm45643, ENSMUSG00000110534, Nudt21, Gm10719, Mir101c, Tmed1, Yipf2, Timm29, AW551984, Bco2, Peak1, Smad3,
Usp3, Cox7a2, ENSMUSG00000111827, LOC118567674, ENSMUSG00000101365, Gm47416, Sema3b, Wdr48, Gm2449, ENSMUSG00000097322, Zfp660, Ppp2r3d, Klhl13, Steep1, Ints6l, F8a, Flna, A230072E10Rik, Gm15227, Gm37791, Ly96, Mir6896, Gm37242, Gm55816, ENSMUSG00000087538,
Ugt1a7c, Ugt1a6b, Cdh20, Ddx59, 9230116N13Rik, Gorab, Ccdc190, Gm37800, Ptpn14, Hivep2, ENSMUSG00000111293, ENSMUSG00000091358, Gm18669, Prdm1, Nus1, Fabp7, Chst11, Igf1, Nap1l1, ENSMUSG00000112796, Gm38289, Gm25142, Ccdc117, Ogdh, H2az2,
Tns3, Gm12022, Gm26253, Kcnip1, Jade2, Zfp672, E230016K23Rik, Lhx1, ENSMUSG00000065944, Dusp3, Gm11712, Mir7223, Rpl38, Recql5, Sap30bp, Gm3625, Platr19, Gm7126, Gm22748, Hbp1, Immp2l, Gm38103, Mnat1, Wdr89, ENSMUSG00000046580,
Zfp36l1, Gm47767, Atxn3, Gm24564, Chrm3, ENSMUSG00000113493, H2bc13, Abt1, ENSMUSG00000105109, Bphl, Pxdc1, Gm15908, ENSMUSG00000100022, Ptpdc1, 4833439L19Rik, ENSMUSG00000095943, ENSMUSG00000090004, Rps23, ENSMUSG00000113631, Trappc13, Trim23, Shld3, Gm48239, Gm19018, Gng2,
Ankrd28, Ccser2, Mettl17, Extl3, Gm49170, Esd, ENSMUSG00000089405, Gm49542, ENSMUSG00000095311, Gm10389, ENSMUSG00000115685, Cox6c, Has2os, Mb, ENSMUSG00000106626, Lncppara, Lrrk2, ENSMUSG00000097068, ENSMUSG00000109770, Gm49437, ENSMUSG00000116506, Gm5475, Gm49482, ENSMUSG00000005983, Ift38,
ENSMUSG00000103481, Nagpa, Prkdc, ENSMUSG00000088049, Gm49404, Adprh, Nectin3, Cdc50c, Ttc3, Sft2d1, 4930506C21Rik, Gm49987, Chd1, Mmp25, Pdpk1, Tsc2, Nthl1, Jpt2, Anks1, Pde9a, Sfta2, Or2i1, Safb2, Safb, Ehd3,
Gm9316, Dpy30, ENSMUSG00000117361, Gm49991, Rbbp8, Gm15333, Yipf5, Fem1c, Gm50289, Pmaip1, Gm50360, Ppp6r3, Brms1, Pabir1, Stambpl1, Frat2, Pfkfb3, Gm13346, Gm25541, Gm13421, Lhx6, Gm13593, Dcaf17, Pdk1, Atp5mc3,
ENSMUSG00000081801, Ctnnd1, Gm20734, ENSMUSG00000075020, Ttc17, Prr5l, A930018P22Rik, Bub1b, Mapkbp1, Gm28042, ENSMUSG00000087458, Jmjd7, Bloc1s6os, Shc4, F830045P16Rik, Adissp, Zfp1004, Gm25129, Acot8, Zswim3, Znfx1, ENSMUSG00000098430, Zfp639, Gm30074, ENSMUSG00000085956,
Mir7014, ENSMUSG00000105784, Cxxc4, ENSMUSG00000080330, Trmt10a, Gbp2, Gm43470, Gm22888, Tesk1, Ccdc180, Alg2, Sec61b, Pole3, 4933430I17Rik, ENSMUSG00000110373, Mtap, Fggy, Gm12851, Gm12830, Yars1, Ahdc1, Maco1, Tmem50a, ENSMUSG00000097620, Casp9,
Slc45a1, Gm42951, Gm55902, Gm43791, Gm43020, Fgfbp1, Gm43705, Aasdh, ENSMUSG00000092354, Gm26692, ENSMUSG00000105421, Rpl5, Ulk1, Rilpl2, Ran, Pom121, Polr2j, Ppp1r35, Cops6, Lamtor4, Gpc2, Gm43720, Gm42815, Grid2ip, Eif2ak1,
2210417A02Rik, Dlx5, Ing3, Pot1a, Klhdc10, Gm13844, Igf2bp3, Cbx3, Chn2, Gars1, Gm45193, Krcc1, Polr1a, Ptcd3, Ctnna2, Actg2, Zfp638, ENSMUSG00000084157, Rpusd3, Adipor2, Gm44148, Foxm1, Gm36582, Prkcg, Gm45069,
Mill2, Irf2bp1, Ercc2, Samd4b, Gm26920, Zfp566, Zfp788, Gm45442, Abcc6, Gas2, Ttc23, ENSMUSG00000108427, Chd2, ENSMUSG00000093107, Mir1839, Gm10610, Gm22226, Wnt11, Gm45885, Rusf1, ENSMUSG00000109598, Mir483, Ddhd2, Gm17484, Brf2,
ENSMUSG00000085445, Pcm1, Slc25a4, Kxd1, Rbmxl1, Slc10a7, ENSMUSG00000064926, Tbc1d9, Mir8111, Gm37352, Hook2, Ccl17, Gm26493, Ddx19a, Cfdp1, Rbm34, Gm11168, Gm10715, Septin7, Phldb1, Gm31816, Dixdc1, Ptpn9, Islr2, Rplp1,
ENSMUSG00000111774, Snx14, Gm20537, Plscr1, Gm28924, Hyal2, Gm9917, Trak1, Gm9431, ENSMUSG00000088278, Efnb1, Mybl1, Gm28437, Gulp1, ENSMUSG00000100944, Gm20257, Fzd7, Gm37977, Wdr12, ENSMUSG00000110712, Aamp, Ankmy1, ENSMUSG00000100247, Cdh7, ENSMUSG00000099957,
ENSMUSG00000104291, Crb1, Gm37671, A830008E24Rik, Usf1, Tmem63a, A130010J15Rik, Cited2, L3mbtl3, Ncoa7, Clvs2, Calhm5, Gm47054, ENSMUSG00000046463, Rpf2, Asf1a, Atp5f1d, Nopchap1, ENSMUSG00000092686, Gm16271, Gm23698, Lrp1, ENSMUSG00000040195, Esyt1, Gm29585,
Slc1a4, Ccng1, Pttg1, Rnf145, H2bc27, Top3a, Smcr8, Adora2b, Ncor1, Ctc1, Cntrob, Trappc1, Kcnab3os, Txndc17, 4933427D14Rik, Gm57849, Eral1, Gm22534, Npepps, Gm11592, Nr1d1, Gm53036, Lsm12, G6pc3, Pitpnc1,
Helz, Slc16a6, Tex19.2, Rdh14, Gm48886, Gm48140, Cys1, Gm24296, Fbxo33, ENSMUSG00000073000, Rad51b, Gm47681, Gm47819, Snw1, ENSMUSG00000113236, Rcor1, Tedc1, Gm18955, H3c4, Riok1, Cage1, Rnf44, Habp4, Zfp738, Zfyve16,
Serinc5, Plp2rt, Kdg4, 5930438M14Rik, Gpx8, Gm9848, Gm49196, ENSMUSG00000115007, Dlgap5, Tmem260, 1700123O20Rik, ENSMUSG00000114658, Clu, Rps2-ps6, 1700108F19Rik, Bora, Mzt1, Rictor, Gm5468, Ebag9, ENSMUSG00000060530, Has2, Gm36738, Xpnpep3, St13,
Xrcc6, Desi1, Efcab6, Dennd6b, 4930588J15Rik, Arid2, Slc11a2, Map3k12, Hnrnpa1, Nudt16l1, Gm16861, Snai2, Mcm4, Hira, Gm16863, Gm18896, Gm49662, Gm15638, ENSMUSG00000097896, Cmss1, Hspa13, Gm38071, ENSMUSG00000097768, Hlcs, Pigp,
Atp6v0c, ENSMUSG00000097714, Gm50138, Hsf2bp, ENSMUSG00000092383, Mmut, Slc25a27, Cyp39a1, Spats1, Vegfa, Slc30a6, Pkdcc, ENSMUSG00000063087, Zfp521, Nol4, Ercc3, Gm10549, 3222401L13Rik, Fchsd1, ENSMUSG00000092866, C330018D20Rik, Gm22567, Naa12, Gm10524, Aip,
Kcnk7, Gng3, ENSMUSG00000080659, Gm16274, ENSMUSG00000117711, Vps13a, ENSMUSG00000046388, Gm50277, ENSMUSG00000118047, Zfand5, Pax2, Acsl5, Gle1, Rc3h2, Mettl8, Creb3l1, Trim44, Bdnf, Ckap2l, ENSMUSG00000081888, ENSMUSG00000087405, Crls1, Gm14104, Entpd6, Bcl2l1,
Tpx2, Ube2c, ENSMUSG00000086453, Elmo2, Aurka, Cstf1, Vapb, Gnas, Gnasas1, ENSMUSG00000098342, Uckl1, Noct, ENSMUSG00000074603, Prcc, Lmna, Mir1905, H2ac18, Gm20634, H3c14, Celsr2, Stxbp3, Abcd3, ENSMUSG00000085773, ENSMUSG00000105797, Depdc1a,
Ndufaf4, Gm23745, Gm12511, ENSMUSG00000088677, Gm37253, Rnf220, Zfp69, Ppt1, Ptp4a2, ENSMUSG00000080597, Phactr4, Lin28a, ENSMUSG00000098693, Cep85, Stmn1, ENSMUSG00000078519, Aldh4a1, Pax7, Zfp268, Prxl2b, Atad3a, Atad3aos, ENSMUSG00000104891, Gatad1, Abcb1b,
Gm5106, Sema3a, Pus7, Abhd1, Nrbp1, Slc75a1, Psapl1, Gm36017, Kcnip4, Zcchc4, Gm43282, Ankrd17, Odaph, Cops4, Thoc2l, Gm15989, Ptpn11, Sh2b3, Gm42955, Gm6598, Castor2, Gm15627, ENSMUSG00000106691, Mir7228, Radil,
Trrap, Foxp2, ENSMUSG00000095986, Or2a7, ENSMUSG00000099068, Hoxa9, Mrpl19, Gm25852, Gm23234, Chl1, Setd5, Or13a1, Cd9, Gm43636, Gm44420, ENSMUSG00000107946, Rpl28, Pvr, ENSMUSG00000090075, Ccdc97, 1600014C10Rik, Kcna7, Grwd1, ENSMUSG00000110020, Saa3,
Ttll13, Tmc3, Mrpl48, Inppl1, Dennd2b, ENSMUSG00000108650, Xpo6, Fam53b, Edrf1, Ifitm5, Lrrc56, Kcnq1ot1, Trappc5, Gm45231, ENSMUSG00000085573, ENSMUSG00000086770, Ckap2, Eif4ebp1, Psd3, Yjefn3, Ndufa13, Mmaa, ENSMUSG00000097174, Tecr, Nfix,
Prdx2, Thsd8, Adgrg5, Gm26971, Tomm20, Cwc15, Kdm4d, ENSMUSG00000077614, Mir7650, Gm53025, Dnmt1, Mrpl4, Mir199a-1, Spc24, Elof1, Dpy19l1, Gm7244, Msantd2, Abcg4, Slc37a4, Gm47239, Sik3, Parp6, Mir3109, Gm27255,
Pgm3, Zbtb38, Nudt16, Scap, Fbxl2, 4930520O04Rik, Cmc1, Gm17399, ENSMUSG00000111639, ENSMUSG00000111533, Gm34425, Mecp2, Gm14769, Fam90a1b, Apoo, Chm, Rbm41, Lypla1, Gm37988, ENSMUSG00000095780, ENSMUSG00000095853, Gsta3, Fam135a, Gm37580, Nemp2,
ENSMUSG00000101151, Als2, ENSMUSG00000097564, A630001G21Rik, En1, Ubxn4, Tmem9, ENSMUSG00000097448, Gm4258, Brinp3, Rnasel, C230024C17Rik, Soat1, ENSMUSG00000073528, Mpzl1, Uck2, ENSMUSG00000102909, Cep170, Mir1981, Gm28172, Pacc1, Utp25, Cr1l, Gm20655, Taar7f,
Echdc1, ENSMUSG00000110830, Marcks, Cep57l1, Tacr2, Vpreb3, Ikbip, Apaf1, Gm48427, ENSMUSG00000112647, ENSMUSG00000112082, Cpsf6, Tbk1, Tafa2, Tsfm, Ormdl2, Sarnp, Vstm2a, Ppp3r1, ENSMUSG00000032985, Bod1, Wwc1, Hint1, Sh3bp5l, Nt5m,
Med9, Med9os, Srebf1, Map2k3os, Stx8, Cfap52, Eif5a, Rap1gap2, Mettl16, Slc43a2, C030037D09Rik, Plekhh3, Ubtf, Fzd2, ENSMUSG00000059706, ENSMUSG00000087259, ENSMUSG00000113930, Rock2, Gm48904, Gm48117, Lrrn3, ENSMUSG00000112258, Dnajb9, Mir5627, Arhgap5,
Kcnh5, Erh, Foxn3, Cox8c, Trmt61a, Macc1, Tbce, H3c3, Mrs2, Eci2, Fars2, Lyrm4, Txndc5, ENSMUSG00000114638, Tbc1d7, Kif13a, Pcbd2, Ubqln1, Qng1, Gm47586, Uqcrb, Zswim6, Rab3c, A430090L17Rik, Parp8,
Cep15, Gm49355, Slmap, Actr8, Nek4, ENSMUSG00000115702, Armh4, Ear-ps4, Rabggta, Mphosph8, Pspc1, Shisa2, Mipep, Mipepos, ENSMUSG00000097927, Gm6145, Gpr180, Gm32093, ENSMUSG00000075465, Cplane1, Sybu, Mafa, Tigd5, Zftraf1, Nup50,
Tmem117, ENSMUSG00000087397, Mpv17l, Cebpd, Ess2, Eif4g1, Lpp, 9030404E10Rik, Hemk2, Mis18a, Ifnar2, Dop1b, Ezr, Zfp229, Wiz, Csnk2b, Gpank1, Mog, Or2n1d, Gm17080, Mir6976, Rrp36, Trip10, Lclat1, Zfp35,
Wdr33, Gm4013, Phax, Aldh7a1, Smim3, ENSMUSG00000092973, Prdx5, Trmt112, Ganab, Tmem138, Cyb561a3, Ms4a18, Osbp, ENSMUSG00000086213, Zfp91, Gm44505, Got1, Cnnm2, Usp6nl, Gm37975, ENSMUSG00000099246, Gm13380, Med27, Ak1, C230014O12Rik,
Chn1, Gm14469, ENSMUSG00000082028, Celf1, Arfgap2, Cry2, Rag2, Cd59a, ENSMUSG00000105450, Gm22813, Gm13986, Capn3, Rassf2, Btbd3, Zfp1005, Zfp1001, Tbc1d20, Chd6, Stk4, Ptpn1, Impa1, Mannr, ENSMUSG00000104489, Rarres1, Flad1,
Jtb, Ca14, H2ac19, ENSMUSG00000106587, ENSMUSG00000105610, Bcl9, Gm43120, ENSMUSG00000082415, A230001M10Rik, ENSMUSG00000089999, Cttnbp2nl, Pou5f1-rs4, Gar1, Adh7, 4930519L02Rik, Selenof, Hs2st1, ENSMUSG00000097293, Nsmaf, Nbn, Mmp16, Tzmp1, Caap1, Junos, Ube2uos,
Dhcr24, Gm12746, Bend5, ENSMUSG00000028698, Rhbdl2, Smim12, Zscan20, Tmem54, Epb41, Stx12, Gm13033, Gpatch3, Hmgn2, Gm13061, Hes5, ENSMUSG00000089244, Gm16113, Abcb8, Nelfa, Gm40289, Pcdh7, Rbm47, Nfxl1, Gm24524, Gm42619,
Sart3, Iscu, Mmab, Mvk, 2210016L21Rik, Triap1, Gatc, Gm43275, ENSMUSG00000080412, Sumf2, Gtf2ird2, Pop7, 9130604C24Rik, Zfp157, Akr1b10, Zfp467, Hoxa7, Mir8112, Ino80b, ENSMUSG00000088849, Gm38167, Cacna1c, Gm15987, ENSMUSG00000098359, Gm26160,
Ppp1r12c, Fiz1, Zfp329, ENSMUSG00000087915, Klc3, Smg9, Sertad3, Pld3, 2310022A10Rik, Dyrk1b, Gmfg, Gm12758, ENSMUSG00000086526, Uri1, Klf13, ENSMUSG00000087834, Mir9-3, Gm45867, Map6, Arap1, Xntrpc, Rnf121, Xndc1, Or52m1, Ascl3,
Tnrc6a, Nupr1, Sgf29, 2510046G10Rik, Rnf40, Cfap119, Gm37364, Nap1l4, Saraf, Zfp866, Ccdc124, ENSMUSG00000101854, Gm35256, Gpt2, Gm31036, ENSMUSG00000109615, B3gnt9, Fbxo31, Irf2bp2, Gm45746, Gm22620, Gm24357, Gm25791, ENSMUSG00000106649, Fbxl12os,
Gm48069, Neil1, Gm34424, Itga11, Fem1b, Cgas, Gm29054, Rwdd2a, Cep63, Anapc13, Ifrd2, Ubp1, ENSMUSG00000104879, 1700111N16Rik, Emd, Zfx, Lpar4, Zcchc18, Col4a5, Gm15726, ENSMUSG00000086695, Gm19026, Ppp1r42, Cspp1, Mir133b,
Sdhaf4, ENSMUSG00000102495, 9330175M20Rik, Cnot9, Trpm8, Cops8, Asb1, ENSMUSG00000101535, Cxcr4, Rassf5, Dnm3os, Creg1, Ddr2, ENSMUSG00000091993, ENSMUSG00000088813, Mndal, Eprs1, ENSMUSG00000097261, Gm47710, Gm9767, Supv3l1, 4930507D05Rik, Polrmt, Zfp938, 4930555G07Rik,
Krr1, Yeats4, Gm48772, Irak3, Ctdsp2, Os9, Gm23241, Erbb3, Dgka, Ccm2, Gm12006, Gm28401, Fam161a, ENSMUSG00000081658, Slc22a5, Gemin5, Mrpl22, Tmem11, Zswim7, Ttc19, Chd3, Chrnb1, Phf23, Mybbp1a, ENSMUSG00000065676,
Dusp14, Lhx1os, Dhrs11, Ppm1d, Dhx40, Ankrd40, Snf8, Rpl19, Pgap3, ENSMUSG00000085955, Top2a, Gm14182, Retreg3, Tubg1, Bloodlinc, Gm8738, Arf2, Bptf, Nup85, Birc5, ENSMUSG00000086306, Hs1bp3, Gm48227, E2f6, Scfd1,
ENSMUSG00000064663, Egln3, Mia2, Rps29, ENSMUSG00000099021, ENSMUSG00000105788, ENSMUSG00000106279, Vcpkmt, Mthfd1, AI463170, S2bpcox16, Synj2bp, ENSMUSG00000091947, Gm10432, Tubal3, Zmynd11, Stard3nl, Gm42683, ENSMUSG00000105433, ENSMUSG00000106595, Gm34639, ENSMUSG00000085620, Jarid2, Dek, Rnf144b,
Nsd1, Ddx41, ENSMUSG00000114633, Aopep, ENSMUSG00000114923, Gm47469, Nr2f1, Gfm2, Nsa2, Serf1, Gm29341, Ecd, Fam149b, ENSMUSG00000099966, Vcl, Adk, Gm26660, Zmiz1, Dph3, Otx2os1, Gm49086, Fgf9, Fndc3a, Mtrf1, Ndfip2,
Zic2, ENSMUSG00000087221, Zfr, Nipal2, Polr2k, ENSMUSG00000115127, Gm49312, Gm24204, Plxnb2, Sbf1, Ddx23, Rhebl1, Zc3h7a, Mir484, Trp63, Fgf12, Itgb5, ENSMUSG00000116840, Eaf2, Zbtb20, Gm37946, Ccdc80, Gm22576, ENSMUSG00000022639, Gm33255,
Krtap22-2, Gm49689, ENSMUSG00000087354, Atp5po, ENSMUSG00000087190, ENSMUSG00000116608, Chaf1b, Hcfc1r1, Thoc6, Hagh, Fahd1, Cramp1, Gng13, Trp53cor1, Gm50242, ENSMUSG00000084600, Gm52987, 2300002M23Rik, Gm49857, Kif6, Gm6919, Sgo1, Kdm4b, Alkbh7, Gpr108,
ENSMUSG00000117186, Gm20703, Gm22858, Socs5, Arhgap12, Fzd8, Hspa9, Gm38097, Pcdhga8, Gm37165, Pcdh1, Spink6, Tnfaip8, Zfp516, Rbm4, Gm50382, Ccdc86, Anxa1, Tnks2, Hhex, Dnmbp, ENSMUSG00000096704, Fam171a1, Suv39h2, ENSMUSG00000118578,
Arl5b, Nsun6, ENSMUSG00000086882, Abi1, Aif1l, Gm37169, Cfap157, Nmi, Phospho2, Cfap210, Hoxd3, Ift70b, Itgav, Ext2, Paupar, Gm28493, Spint1, Bcl2l11, Zc3h8, Zc3h6, Ap5s1, Slc23a2, Gm14062, Sec23b, Nkx2-2,
6430503K07Rik, ENSMUSG00000096635, Pag1, Fabp5, Ralyl, Gm37573, 1700125G22Rik, ENSMUSG00000098795, Acad9, Fgf2, Plk4, ENSMUSG00000102510, Shox2, Pmf1, Them5, Anp32e, Lrig2, ENSMUSG00000105659, Synpo2, Elovl6, Gm35986, Papss1, ENSMUSG00000105279, ENSMUSG00000104841, Sdcbp,
ENSMUSG00000086017, Rigi, Myorg, Zcchc7, Gm12434, Hsdl2, Rps6, L1td1, Itgb3bp, Mier1, Tmem61, Rps8, Snord55, Ppcs, Zmynd12, Exo5, Akirin1, Serinc2, C1qa, Gm20421, Hycc1, Xrcc2, Ywhah, 4932441J04Rik, Gm17978,
Gtpbp6, Miat, Hvcn1, Morn3, Vps33a, Psph, Rfc2, 4933404O12Rik, Spacdr, Zfp12, Gm43450, Gm43921, Asb4, Coxfa4, Atp6v1f, 1700012C14Rik, 2210408F21Rik, Gm43748, Slc23a4, Creb3l2, Gm53041, Hoxa2, Scrn1, Igkv8-28, Rpia,
Tet3, Dysf, Dusp11, 4930553P18Rik, Plxna1, Arl8b, Mfap5, Apobec1, ENSMUSG00000065765, Mrpl51, Ncapd2, ENSMUSG00000108196, Mgst1, Med21, Dennd5b, Amn1, Resf1, Ndufa3, Ppp6r1, Gm44878, U2af2, Zfp61, Dmrtc2, Lypd4, Rps19,
Map4k1, Eif3k, Tbcb, Polr2i, Proser3, Lin37, Lsr, Fam187b, Etfb, Etfbl, Ptov1, Misfa, Pgpep1l, Gm44738, Aen, Wdr73, Thap12, ENSMUSG00000086477, Folr1, Irag1, Zbed5-ps, Tead1, Bmal1, A730082K24Rik, Gm45020,
Gm23229, Polr3e, ENSMUSG00000053358, Slx1b, Maz, Zfp768, Tial1, Abraxas2, Fank1, Rnh1, Xab2, Pet100, ENSMUSG00000108941, Cenpu, Gm22857, Gm24580, Atp13a1, Tssk6, Borcs8, Rfxank, Ankle1, Calr3, Cherp, ENSMUSG00000055968, ENSMUSG00000080613,
Cbfb, Has3, Cdh13, Ldlr, ENSMUSG00000097155, Zfp810, Ccdc15, ENSMUSG00000087801, Gm47175, Gm24526, Fbxo9, Cilk1, 9330159M07Rik, Gm26611, Plscr2, Gm29395, Tex264, Gm16343, Dag1, Nicn1, Slc26a6, Mir1198, Map7d3, Prkx, Zfp711,
Sgk3, Tram1, Gm37895, Arid5a, Gm29664, Nab1, Gm17234, Map2, Gm4319, Fev, Dner, Mir5126, ENSMUSG00000103292, Macir, Gm53038, Kdsr, Nckap5, Gm37045, Nmnat2, Gm4953, Cop1, Mrps14, Cenpl, Dars2, Prrc2c,
Blzf1, ENSMUSG00000103242, Rgs4, Nos1ap, Gm37145, Vsig8, Ephx1, Cnih4, Ints7, Dtl, Cr2, Akap12, Rmnd1, Dcph1, Ginm1, Txlnb, Arhgap18, Rnf146, Sec63, Gm36595, Rufy2, ENSMUSG00000048185, Fam13c, ENSMUSG00000112870, Pcnt,
Wdr18, Mrpl54, Cactin, ENSMUSG00000111699, Utp20, Tmpo, Tmcc3, Plxnc1, Gm47032, Slc6a15, Tmem19, Xpot, Avil, Timeless, ENSMUSG00000083015, A730071L15Rik, Nudcd3, Ppia, Cct4, Gm22588, Npm1, Zfp62, Kif3a, Llgl1, ENSMUSG00000064718,
Mapk7, Prpsap2, Cyb5d1, Naa38, Dnah2, ENSMUSG00000092725, Sgsm2, Crk, Dhrs13, Dhrs13os, Rpl23a, Nf1, Gngt2, Mrpl45, Msl1, Krt20, Gm25337, Fam187a, Arhgap27, Cbx8, Arhgdia, ENSMUSG00000102881, Foxk2, Matn3, Smc6,
Gm49374, Greb1, Rsad2, Ccdc71l, Efcab10, Atxn7l1os2, Crppa, Akap6, Dnaaf2, Tmx1, Gm11042, Ppp2r5e, Gm47525, Fut8, Cox16, Ylpm1, Flrt2, Zc3h14, Gm47648, Ccdc85c, B830012L14Rik, Coa8, Bag5, Gm48530, Ucn3,
B230303A05Rik, Inhba, H2ac10, Psmg4, Rreb1, Gm33958, Ippk, Mir7-1, Zfp729a, Gm17108, 5330416C01Rik, Gm25631, Gm48163, Gm47920, Prkcd, Oxnad1, ENSMUSG00000061510, Cgrrf1, Tox4, Rab2b, Traj22, Acin1, Tm9sf1, Gm49747, Cdadc1,
Gm20667, Ttc33, ENSMUSG00000087532, Nipbl, Retreg1, ENSMUSG00000115012, Cct5, Atpsckmt, Gm49188, Csmd3, Enpp2, Myc, Eef1d, Vps28, Arhgap39, Myh9, Josd1, Pmm1, Shank3, Zfp740, ENSMUSG00000102297, Copz1, Usp7, Bfar, Pphln1-ps1,
Clxn, Gm49521, Map3k13, Dynlt2b, ENSMUSG00000097576, Bbx, Nit2, ENSMUSG00000097876, Gm37311, Tiam1, Tfb1m, 1700102H20Rik, Tulp4, T2, Vmn1r226, Zfp213, Zfp598, Tbl3, Ift140, Mrpl28, Gm49789, Adamts10, Psmb8, Notch4, Msh5,
Gtf2h4, Ier3, Mir1894, 2410017I17Rik, Zfp57, Khsrp, 1700016K05Rik, ENSMUSG00000100345, Gm20939, Crem, Mtpap, Zeb1, Mir1893, Gm28529, Taf4b, Sap130, ENSMUSG00000089529, Pkd2l2, Ecscr, Ndufa2, Ik, Pcdhga6, ENSMUSG00000089983, Gm15336, Gm54728,
ENSMUSG00000086607, Csnk1a1, Spink13, Gnal, Pitpnm1, Yif1a, Rab1b, Sac3d1, Stip1, ENSMUSG00000108414, Ubxn1, Cep78, C130060C02Rik, Tjp2, Lipm, Chuk, Sh3pxd2a, Zfp950, Cdnf, Msantd7, Hspa14, Nudt5, Cdc123, Gm37697, Gm13325,
Mllt10, Bmi1, Carlr, Il1rn, Tor4a, Ubac1, Tmem250, ENSMUSG00000088348, Gm13419, ENSMUSG00000108210, ENSMUSG00000082931, Stam2, Gm13551, ENSMUSG00000087702, Scn9a, Gm49462, ENSMUSG00000116244, Gm13614, Dlx1as, ENSMUSG00000052371, Hnrnpa3, Gm24574, ENSMUSG00000081041, Lrp4, Cd82,
ENSMUSG00000099166, Them7, Nop10, Slc12a6, Ino80, Fam227b, Gm14011, Gm10762, Spef1, Mkks, Slx4ip, Gm56450, Apmap, Mir695, Gm45447, Gm14235, Sall4, Gm14258, Pfdn4, Gm16796, Rbm38, Pcmtd2, Ca3, Tnik, Bbs12
